Set: POLA2
Species: Homo sapiens
Database: Enrichr library BioPlex 2017
Set type: proteins that physically interact with the named protein or belong to its complex
Resource: http://bioplex.hms.harvard.edu/

Genes (13):
ARPC5, LGALS7, LIPH, LRRC27, MPZL1, PRIM1, RAC1, SNX21, SSH3, STN1, TKT, TULP2, ZBBX
